Organism: Homo sapiens
Source: Enrichr library Human Gene Atlas
Set type: genes expressed above or below average in a tissue or tissue sample
Resource: http://biogps.org/downloads/

Genes (495):
TLR7, ALG5, HLA-DPA1, DIPK1A, NMT1, PRMT7, SLC33A1, H1-3, TMED10, USP10, COPA, CTSZ, NSUN2, EFCAB14, SLC30A5, SCNM1, SRPRA, SON, BAX, TNFRSF17, RRBP1, MGC16384, SAMHD1, IGKV4-1, MDFIC,
LYSMD2, ADPGK, SERTAD3, PPIB, ADD1, IGKV1D-13, NOTCH2, LTK, TACC1, CDK9, DENND1B, RUBCN, FEZ2, HLA-DMA, IGFLR1, NAGA, MYO1E, H3-3B, STAT2, NBPF10, UBXN4, LRCH4, G3BP2, NCKAP1L, SLC15A4,
LAIR1, CCR5, PDSS2, VPS13C, LOC116236, NUDT22, GIT2, GZMB, RHBDF2, DHTKD1, CARD11, TATDN3, CMTM3, ANKRD13A, RPP25, KLHL6, EAF2, OGFR, RABGAP1L, TMEM175, WDFY2, ZDHHC17, USP36, PACSIN1, PHACTR1,
RNASET2, PSEN1, JAML, SEC63, CIAO2A, MX1, MIA3, KCTD5, TNFRSF21, SLC2A8, CMKLR1, NAGK, LHFPL2, TGIF2, SNX9, TMEM109, BLNK, OPN3, ARF6, UVRAG, HDAC6, CBFA2T3, LOC283537, HSPA13, GORASP2,
PTPRS, CPNE3, SFT2D2, RMC1, CXCR3, FLJ42627, PTPN1, WDR70, MAPKAPK2, CD164, ZC3H11A, CDV3, IQSEC1, TBC1D14, CCDC88A, UTP3, NIPA2, ADAP1, ZNRF2, TRAF4, PARP10, EPHB1, NAA25, MPEG1, ZNF589,
CSF2RA, GGA2, OGT, COBLL1, CUEDC1, GDI2, CCDC183, CTDP1, IL18R1, SEPTIN2, SUGP1, BCL11A, VAMP8, SDHC, UNC93B1, GPR183, EXOC2, PAIP1, TMEM39B, ANAPC5, NR4A3, ST3GAL2, WDR83, THOC6, RARS2,
TRPM2, ST14, IKBKB, HLA-DQA1, IGLJ3, CIB2, SPTLC2, TMEM8B, AKAP8, LYN, RECQL, ERP29, SIDT1, KLF16, ULK1, AK2, UBE2W, ZNF706, NPC1, JAK2, SEC23IP, FLNB, MPPE1, ZFYVE26, SRGAP2,
SFT2D1, PALD1, MAN2A1, ITGA4, ERCC3, TOX4, PDPK1, PIP4P1, CLP1, TP53I13, SLC25A28, PFKFB2, LARP4B, SPNS3, BICD2, IFNAR2, ALOX5AP, RIOX2, SEL1L3, MYDGF, CYBA, CORO1C, HLA-DRB4, AP5Z1, SPTLC1,
ZDHHC4, LIMD1, SLC20A1, ATP8A1, GNA15, CYTH4, NADSYN1, HPS5, SCARB2, NME8, ATP13A1, DNAJC7, EXOC5, PHYKPL, P2RY14, UGCG, HLA-DMB, PPP1R14B, RHOT2, B4GALT1, CLEC10A, NOPCHAP1, AKAP17A, RAB4B, YY1,
CBX6, DIPK2A, SLC12A3, SCYL3, FPGS, MICAL1, YPEL5, SGSM3, UBR2, SKAP2, PSENEN, CERS6, KCNK17, CYB561A3, SLC35B1, TAPBPL, ATF6B, PTK7, FKBP11, SPIB, NADK, TFCP2, SERTAD2, LPXN, AP3D1,
USP24, IGL, DKFZP586I1420, EDEM2, DBNL, PHEX, LILRB4, PIK3CG, RPN1, WAC, NIBAN3, PHC3, B4GALT3, CCR2, BIK, USO1, SAP30BP, ANKRD12, SCYL2, NNT, TMEM259, SPCS1, IRF7, NCLN, TNF,
NCBP3, DNASE1L3, DNM2, HSP90B1, GPX7, MAN2B1, ZSCAN1, MILR1, CCDC50, ITM2C, TET2, MTMR1, DNAJC3, USPL1, ETV6, ABRAXAS2, SYK, FCER1A, C3orf38, GAPT, SELENOS, NFATC2IP, FERMT3, ST6GALNAC4, CANX,
SH2B3, KRABD4, XPNPEP1, MTDH, CD4, SELPLG, ARHGAP27, TMEM63A, N4BP2L1, SBF1, RP4-747L4.3, MYCBP, NGLY1, DUSP5, TRABD, IDH3A, AAR2, HLA-DRA, RIC1, WDR81, NRAS, CYP20A1, LIME1, CHPF2, TMEM260,
TRAM1, INPP4A, SPCS3, ATG101, EPHA2, STX7, ATP13A2, SIK1, CDYL, TXNDC11, MFSD12, CLN8, NXT2, IGHM, TMX1, WDR46, HEATR5B, UBL7, PEX5, CUX2, ZNF45, RELT, LAP3, IL3RA, SMC6,
HUS1, SLC18B1, ASIP, PAFAH2, GGA3, TTC39A, IGHG3, MYCL, TPP1, KCNK10, OTULINL, TTC7A, SUSD1, CHAF1A, POU4F1, TCF4, RAB21, TRAPPC6A, POLR3C, TOR3A, CDK2AP2, FLT3, CNOT8, MESD, IRF8,
UBE2J1, EIF4ENIF1, HLA-DOA, CCDC186, DNAJB12, FCHSD2, CYFIP1, AMDHD2, DUSP3, MGAT2, HERPUD1, PDIA4, WDR48, CTNS, PRMT2IP, NFX1, SUMO3, ITCH, ATOSA, PTBP3, FUT7, TMCO1, HPS3, CUL4B, SCAMP2,
SEC23B, CD2AP, ELMO2, INTS12, ALDH5A1, SEC61B, TRIT1, DDX51, ACTR2, SLC71A2, SLC35F3, TRMT44, TBC1D9, PBX2, IFI35, SEC24A, STK11IP, SLC39A6, EIF2AK4, CBX4, ALG14, COG3, ATP2A3, HLA-DPB1, PTPRE,
SHQ1, CNPY3, RNASE6, ARPC4, PAPOLA, HTR3A, PNOC, PAXX, RC3H2, SCT, TARBP1, FBH1, SMARCAL1, GNA13, AJAP1, RAP1GDS1, TMEM268, HIP1, TTC3, PPM1J, POP4, PIM3, PRRC1, RECQL5, SRP72,
BAK1, RRAGC, STX18, MXD4, LAMP5, PRKCB, TMED5, NCOA3, M6PR, PRKCD, MARCHF9, PTCRA, DCPS, MAN1A1, SMPD3, BLTP2, TTYH2, HHAT, REPIN1, MAP2K6, PLAC8, LOC132321, SLA2, TBC1D4, MAU2,
MIF4GD, PREB, CD38, TMEM161A, IRF4, SSR1, RGS1, KCNA5, BTAF1, CHST11, SHD, KMO, HLA-DQB1, OFD1, IGLV4-60, STT3A, IGKC, LILRA4, RTEL1, RUBCNL

Set: BDCA4+ DendriticCells
